Organism: Macaca mulatta
Source: Gene Ontology annotations
Aspect: molecular function
Evidence codes: IEA electronic annotation

Genes annotated directly (3):
- MLH1 (mutL homolog 1): enables, IEA
- MSH2 (mutS homolog 2): contributes to, IEA
- MSH6 (mutS homolog 6): contributes to, IEA

GO term: guanine/thymine mispair binding
Binding to a double-stranded DNA region containing a G/T mispair.
Identifier: GO:0032137
Synonyms: G/T mispair binding; T/G mispair binding; thymine/guanine mispair binding
Parent terms: is a mismatched DNA binding
